Organism: Bos taurus
Source: Gene Ontology annotations
Aspect: molecular function
Evidence codes: IEA electronic annotation

Genes annotated directly (1):
- CYP8B1 (cytochrome P450 family 8 subfamily B member 1): enables, IEA

GO term: sterol 12-alpha-hydroxylase activity
Catalysis of the reaction: a steroid + reduced [NADPH--hemoprotein reductase] + O2 = a 12-alpha-hydroxysteroid + oxidized [NADPH--hemoprotein reductase]- H2O +H+.
Identifier: GO:0008397
Parent terms: is a steroid hydroxylase activity; is a oxidoreductase activity, acting on paired donors, with incorporation or reduction of molecular oxygen, reduced flavin or flavoprotein as one donor, and incorporation of one atom of oxygen
